fibrinogen complex
Macaca mulatta, Gene Ontology annotations

A highly soluble, elongated protein complex found in blood plasma and involved in clot formation. It is converted into fibrin monomer by the action of thrombin. In the mouse, fibrinogen is a hexamer, 46 nm long and 9 nm maximal diameter, containing two sets of nonidentical chains (alpha, beta, and gamma) linked together by disulfide bonds.

Identifier: GO:0005577
Synonyms: fibrinogen
Parent terms: is a extracellular protein-containing complex
Aspect: cellular component
Evidence codes: IBA biological aspect of ancestor; IEA electronic annotation

Genes annotated directly (1):
- FGA (fibrinogen alpha chain): part of, IEA; IBA

Genes annotated directly: part of, IEA (5):
FGG FN1 FGB THBS1 SERPINF2
